MAP3K8 (mitogen-activated protein kinase kinase kinase 8)
Homo sapiens, KEA3, STRING.bind library

Content: physical partners from STRING

Interacting proteins (19):
- CUL1 (cullin 1)
- AKT1 (AKT serine/threonine kinase 1)
- TP53 (tumor protein p53)
- RUVBL1 (RuvB like AAA ATPase 1)
- SKP1 (S-phase kinase associated protein 1)
- CLTC (clathrin heavy chain)
- HSP90AA1 (heat shock protein 90 alpha family class A member 1)
- RELA (RELA proto-oncogene, NF-kB subunit)
- BTRC (beta-transducin repeat containing E3 ubiquitin protein ligase)
- DSP (desmoplakin)
- NFKB1 (nuclear factor kappa B subunit 1)
- EPPK1 (epiplakin 1)
- REL (REL proto-oncogene, NF-kB subunit)
- TNIP2 (TNFAIP3 interacting protein 2)
- FBXW11 (F-box and WD repeat domain containing 11)
- LGALS3BP (galectin 3 binding protein)
- ACTL6A (actin like 6A)
- NFKB2 (nuclear factor kappa B subunit 2)
- WDR64 (WD repeat domain 64)
